PTRHD1 (Homo sapiens): relations recorded in curated interaction databases

PTRHD1 interacts with ABHD11 (BioGRID) [PMID 31536960]; AK1 (BioGRID) [PMID 31536960]; AK2 (BioGRID) [PMID 31536960]; AK3 (BioGRID) [PMID 31536960]; ALDH4A1 (BioGRID) [PMID 31536960]; ANXA1 (BioGRID) [PMID 31536960]; C6orf89 (IntAct/BioGRID) [PMID 26186194, 28514442, 33961781]; CARS2 (BioGRID) [PMID 31536960]; COA4 (BioGRID) [PMID 31536960]; FABP3 (BioGRID) [PMID 31536960]; FAHD1 (BioGRID) [PMID 31536960, 33961781]; FSD1 (BioGRID) [PMID 33961781]; GIMAP8 (BioGRID) [PMID 31536960]; GSX1 (BioGRID) [PMID 33961781]; HINT1 (BioGRID) [PMID 31536960]; IDH2 (BioGRID) [PMID 31536960]; LYPLA1 (BioGRID) [PMID 31536960]; LYPLAL1 (BioGRID) [PMID 31536960]; MOV10 (BioGRID) [PMID 22658674]; MSRB2 (BioGRID) [PMID 31536960]; MSRB3 (BioGRID) [PMID 31536960]; NFKBIA (BioGRID) [PMID 33961781]; NUDT19 (BioGRID) [PMID 31536960]; P2RY12 (IntAct/BioGRID) [PMID 28514442, 33961781]; PRDX5 (BioGRID) [PMID 31536960].
PTRHD1 interacts with PRDX6 (BioGRID) [PMID 31536960]; RNF4 (BioGRID) [PMID 29180619]; RPA4 (IntAct/BioGRID) [PMID 32296183]; S100A6 (BioGRID) [PMID 33961781]; SHMT2 (BioGRID) [PMID 22658674]; SPR (BioGRID) [PMID 31536960]; SUMO1P1 (BioGRID) [PMID 33961781]; TIAL1 (BioGRID) [PMID 26344197]; TRIAP1 (BioGRID) [PMID 31536960]; TSR2 (IntAct/BioGRID) [PMID 32296183]; TXN (BioGRID) [PMID 31536960]; TXN2 (BioGRID) [PMID 31536960]; UBE2L3 (BioGRID) [PMID 26344197]; ZRANB1 (BioGRID) [PMID 33853758].